# PMC3432348 F1

Organism: Homo sapiens
Source: Enrichr library PFOCR Pathways 2023
Set type: genes read from a pathway figure of a published paper
Resource: https://pfocr.wikipathways.org/

Genes (9):
C2, C3, C6, C7, C9, CD59, CD59B, CR1, MASP2

Study: PMC3432348
